# gene expression

Organism: Homo sapiens
Source: Harmonizome dataset GO Biological Process Annotations 2025
Set type: biological process
Association: gene-biological process associations from curated gene annotations
Measurement: association by literature curation

The process in which a gene's sequence is converted into a mature gene product or products (proteins or RNA). This includes the production of an RNA transcript as well as any processing to produce a mature RNA product or an mRNA (for protein-coding genes) and the translation of that mRNA into protein. Some protein processing events may be included when they are required to form an active form of a product from an inactive precursor form. (Gene Ontology, GO_0010467)

Genes (382):
AASDHPPT, ABCC6, ABCF1, ADAD1, ADAD2, ADAR, ADARB1, ADARB2, AEN, AFG3L2, AGFG1, AGO2, ALYREF, ANGPT2, ASMT, ATXN1, AURKAIP1, AZU1, BAZ2A, BICD1, BOLA3, CALR, CASC3, CASP1, CASP3,
CASP4, CASP5, CASP7, CASP8, CASP9, CCS, CELF2, CHCHD4, CHTOP, CIAO1, CIAO2A, CIAO2B, CISD1, CISD3, CMA1, COPS5, CREB3L4, CREBL2, CTSG, DARS1, DDX17, DDX19B, DDX20, DDX25, DDX39A,
DDX39B, DDX54, DEDD2, DHPS, DHX8, DIS3, DIS3L, DKC1, DNAJB11, DNTTIP2, DTD1, DTX1, DUOXA2, DUSP11, E2F1, EEF1A1, EEF1A2, EIF4A3, EIF4E, EIF4EBP2, EIF4G1, ELAVL4, ENPP1, EPC1, EXOSC1,
EXOSC10, EXOSC2, EXOSC3, EXOSC4, EXOSC5, EXOSC6, EXOSC7, EXOSC8, EXOSC9, FARSB, FASTKD2, FAU, FKBP1A, FKBP1B, FMR1, FUBP3, FURIN, FYTTD1, GALNT2, GLE1, GLRX5, GOLPH3, GSPT1, GSPT2, GZMA,
GZMB, GZMH, GZMK, GZMM, H3C7, HARS1, HBS1L, HHEX, HNRNPA2B1, HNRNPD, HNRNPDL, HNRNPF, HNRNPH1, HNRNPH3, HNRNPK, HNRNPL, HNRNPU, HNRNPUL1, HOXD3, HSPD1, IGF2BP3, IKBKB, ISCA1, ISCA2, ISG20,
ISG20L2, KLK10, KLK11, KLK12, KLK13, KLK14, KLK15, KLK4, KLK5, KLK6, KLK8, KLK9, KPNA4, LGMN, LMF1, LMF2, LTO1, M1AP, MAGOHB, MBTPS1, MBTPS2, MCM3AP, MED20, MEF2A, METAP1,
MKRN2, MLF1, MMS19, MPHOSPH10, MRPL10, MRPL11, MRPL12, MRPL13, MRPL18, MRPL23, MRPL24, MRPL3, MRPL30, MRPL32, MRPL34, MRPL35, MRPL36, MRPL37, MRPL40, MRPL41, MRPL42, MRPL43, MRPL51, MRPL52, MRPL55,
MRPL9, MRPS11, MRPS14, MRPS15, MRPS16, MRPS17, MRPS18A, MRPS18B, MRPS18C, MRPS21, MRPS33, MRPS34, MRPS5, MRPS6, MRPS7, MRRF, NACA, NCBP1, NCBP2, NCBP3, NFKBIB, NFU1, NKX2-8, NLRP3, NOVA1,
NOX4, NR4A2, NUFIP1, NUP107, NUP133, NUP160, NUP214, NUP85, NUP88, NXF1, NXF2, NXF3, NXT1, NXT2, PABPC4, PABPN1, PAX8, PDE10A, PDGFB, PIKFYVE, POLR3A, PPP5C, PRPF4, PRPH2, PRSS37,
PRSS57, PRSS58, PTMA, PWP1, RBM15B, RBM3, RBM39, RBM4, RBM5, RBM6, RBM8A, RBMS1, RBMS2, RBPMS, REXO4, RNASE7, RNASEL, RNF123, RNGTT, RNPS1, RPL10A, RPL10L, RPL11, RPL12, RPL13A,
RPL14, RPL15, RPL17-C18orf32, RPL18, RPL18A, RPL19, RPL21, RPL22, RPL23, RPL23A, RPL26, RPL27, RPL27A, RPL28, RPL29, RPL3, RPL30, RPL31, RPL32, RPL34, RPL35, RPL35A, RPL36, RPL36A, RPL37,
RPL37A, RPL38, RPL39, RPL3L, RPL4, RPL41, RPL5, RPL6, RPL7, RPL7A, RPL8, RPL9, RPLP0, RPLP1, RPLP2, RPS10, RPS11, RPS12, RPS13, RPS14, RPS15, RPS15A, RPS16, RPS17, RPS18,
RPS19, RPS2, RPS20, RPS21, RPS23, RPS24, RPS25, RPS26, RPS27, RPS27A, RPS28, RPS29, RPS3, RPS3A, RPS4X, RPS4Y1, RPS4Y2, RPS5, RPS6, RPS6KB2, RPS7, RPS8, RPS9, RPSA, RRAGC,
RRBP1, RSL24D1, SARNP, SARS1, SCX, SETX, SMAD1, SMAD2, SMAD4, SMG1, SMG5, SMG6, SMG7, SNRNP40, SRBD1, SRSF3, SYNCRIP, TAF1B, TASP1, TERT, TESC, TFIP11, TGM2, THAP1, THOC1,
THOC2, THOC3, THOC5, THOC6, THOC7, THRB, TMEM260, TNIP1, TOPORS, TPR, TSPAN14, TSPAN15, TSPAN33, TSPAN5, UBA52, UBAC1, UFSP1, UPF1, UPF2, WARS1, XAB2, XPO1, XRN2, YAE1, YARS2,
YTHDC1, ZAR1, ZAR1L, ZCCHC8, ZMPSTE24, ZNF830, ZNG1E

Link: http://amigo.geneontology.org/amigo/term/GO:0010467
